Organism: Mus musculus
Source: MSigDB 2026.2.Mm, GO molecular function

Members (92):
- Tesk1 (testis specific protein kinase 1)
- Cdkn1c (cyclin dependent kinase inhibitor 1C)
- Qars1 (glutaminyl-tRNA synthetase 1)
- Prkar1b (protein kinase, cAMP dependent regulatory, type I beta)
- Dnajc3 (DnaJ heat shock protein family (Hsp40) member C3)
- Ankle2 (ankyrin repeat and LEM domain containing 2)
- Dusp22 (dual specificity phosphatase 22)
- Hspa5 (heat shock protein family A (Hsp70) member 5)
- Ahsg (alpha-2-HS-glycoprotein)
- Rptor (regulatory associated protein of MTOR, complex 1)
- Wnk1 (WNK lysine deficient protein kinase 1)
- Deptor (DEP domain containing MTOR-interacting protein)
- Itprip (inositol 1,4,5-triphosphate receptor interacting protein)
- Pak1ip1 (PAK1 interacting protein 1)
- Trib1 (tribbles pseudokinase 1)
- Parva (parvin, alpha)
- Gprc5b (G protein-coupled receptor, family C, group 5, member B)
- Kat2b (K(lysine) acetyltransferase 2B)
- Tsacc (TSSK6 activating co-chaperone)
- Cdkn2b (cyclin dependent kinase inhibitor 2B)
- Hspb1 (heat shock protein family B (small) member 1)
- Nck1 (non-catalytic region of tyrosine kinase adaptor protein 1)
- Dusp19 (dual specificity phosphatase 19)
- Inka1 (inka box actin regulator 1)
- Akt1s1 (AKT1 substrate 1)
- Pja2 (praja ring finger ubiquitin ligase 2)
- Spry4 (sprouty RTK signaling antagonist 4)
- Ibtk (inhibitor of Bruton agammaglobulinemia tyrosine kinase)
- Npm1 (nucleophosmin 1)
- Pkig (protein kinase inhibitor, gamma)
- Cib1 (calcium and integrin binding 1)
- Rhoh (ras homolog family member H)
- Cdkn2d (cyclin dependent kinase inhibitor 2D)
- Ankrd42 (ankyrin repeat domain 42)
- Prkch (protein kinase C, eta)
- Inca1 (inhibitor of CDK, cyclin A1 interacting protein 1)
- Spred2 (sprouty-related EVH1 domain containing 2)
- Cit (citron)
- Cav1 (caveolin 1, caveolae protein)
- Prkrip1 (Prkr interacting protein 1 (IL11 inducible))
- Cdkn2c (cyclin dependent kinase inhibitor 2C)
- Cdkn2a (cyclin dependent kinase inhibitor 2A)
- Socs5 (suppressor of cytokine signaling 5)
- Ppef2 (protein phosphatase, EF hand calcium-binding domain 2)
- Pkia (protein kinase inhibitor, alpha)
- Sh3bp5 (SH3-domain binding protein 5 (BTK-associated))
- Pkib (protein kinase inhibitor beta, cAMP dependent, testis specific)
- Htra2 (HtrA serine peptidase 2)
- Ywhab (tyrosine 3-monooxygenase/tryptophan 5-monooxygenase activation protein, beta polypeptide)
- Prkar1a (protein kinase, cAMP dependent regulatory, type I, alpha)
- Akt1 (Akt serine/threonine kinase 1)
- Trib3 (tribbles pseudokinase 3)
- Spry2 (sprouty RTK signaling antagonist 2)
- Dusp3 (dual specificity phosphatase 3 (vaccinia virus phosphatase VH1-related))
- Atad3a (ATPase family, AAA domain containing 3A)
- Prkar2b (protein kinase, cAMP dependent regulatory, type II beta)
- Gckr (glucokinase regulatory protein)
- Prkar2a (protein kinase, cAMP dependent regulatory, type II alpha)
- Hyal2 (hyaluronoglucosaminidase 2)
- Prkag2 (protein kinase, AMP-activated, gamma 2 non-catalytic subunit)
- Cdkn1a (cyclin dependent kinase inhibitor 1A)
- Cdkn1b (cyclin dependent kinase inhibitor 1B)
- Gskip (GSK3B interacting protein)
- Nolc1 (nucleolar and coiled-body phosphoprotein 1)
- Camk2n2 (calcium/calmodulin-dependent protein kinase II inhibitor 2)
- Wars1 (tryptophanyl-tRNA synthetase1)
- Socs1 (suppressor of cytokine signaling 1)
- Camk2n1 (calcium/calmodulin-dependent protein kinase II inhibitor 1)
- Casp3 (caspase 3)
- Smo (smoothened, frizzled class receptor)
- Prex2 (phosphatidylinositol-3,4,5-trisphosphate-dependent Rac exchange factor 2)
- Socs3 (suppressor of cytokine signaling 3)
- Ppp2r5a (protein phosphatase 2, regulatory subunit B', alpha)
- Dus2 (dihydrouridine synthase 2)
- Ptprb (protein tyrosine phosphatase receptor type B)
- Ppp5c (protein phosphatase 5, catalytic subunit)
- Mbip (MAP3K12 binding inhibitory protein 1)
- Inka2 (inka box actin regulator 2)
- Smcr8 (Smith-Magenis syndrome chromosome region, candidate 8 homolog (human))
- Lrp6 (low density lipoprotein receptor-related protein 6)
- Hexim1 (hexamethylene bis-acetamide inducible 1)
- Spred1 (sprouty protein with EVH-1 domain 1, related sequence)
- Rasip1 (Ras interacting protein 1)
- Spry1 (sprouty RTK signaling antagonist 1)
- Rab13 (RAB13, member RAS oncogene family)
- Prex1 (phosphatidylinositol-3,4,5-trisphosphate-dependent Rac exchange factor 1)
- Rack1 (receptor for activated C kinase 1)
- Ptprc (protein tyrosine phosphatase receptor type C)
- Hexim2 (hexamethylene bis-acetamide inducible 2)
- Gstp1 (glutathione S-transferase, pi 1)
- Cep43 (centrosomal protein 43)
- Macroh2a1 (macroH2A.1 histone)

Set: GOMF_KINASE_INHIBITOR_ACTIVITY
kinase inhibitor activity
Exact source: GO:0019210
